# negative regulation of microvillus assembly (GO:1903697)

Organism: Homo sapiens
Source: miEAA, GO Annotations indirect mature

microRNAs (2):
hsa-miR-192-5p, hsa-miR-215-5p
